Organism: Homo sapiens
Source: Probes & Drugs

Targets (4):
- POLB (DNA polymerase beta): biochemical pActivity 6.0
- ALDH1A1 (aldehyde dehydrogenase 1 family member A1): biochemical pActivity 4.4
- PTPN7 (protein tyrosine phosphatase non-receptor type 7): biochemical pActivity 6.25
- DUSP3 (dual specificity phosphatase 3): biochemical pActivity 6.14

Compound: PD233587
